GO term: alanine transmembrane transporter activity
Species: Bos taurus
Database: Gene Ontology annotations
Description: Enables the transfer of alanine from one side of a membrane to the other. Alanine is 2-aminopropanoic acid.
Identifier: GO:0022858
Parent terms: is a neutral L-amino acid transmembrane transporter activity; is a carboxylic acid transmembrane transporter activity
Child terms with annotated genes: L-alanine transmembrane transporter activity (5); alanine:sodium symporter activity (4)
Aspect: molecular function
Evidence codes: IEA electronic annotation

Genes annotated directly (2):
- SLC36A1 (solute carrier family 36 member 1): enables, IEA
- SLC6A6 (solute carrier family 6 member 6): enables, IEA

Further genes annotated to more specific terms (8):
- SFXN1 (sideroflexin 1)
- SLC38A7 (solute carrier family 38 member 7)
- SLC6A17 (solute carrier family 6 member 17)
- SLC36A2 (solute carrier family 36 member 2)
- SLC38A2 (solute carrier family 38 member 2)
- SLC1A4 (solute carrier family 1 member 4)
- SLC6A15 (solute carrier family 6 member 15)
- SLC36A4 (solute carrier family 36 member 4)
